Organism: Canis lupus familiaris
Source: Gene Ontology annotations
Aspect: biological process
Evidence codes: IBA biological aspect of ancestor; IEA electronic annotation; ISS sequence or structural similarity

Genes annotated directly (4):
- DAXX (death domain associated protein): involved in, ISS; IEA
- AQP1 (aquaporin 1): involved in, ISS; IEA
- PRND (prion like protein doppel): involved in, IBA
- PRNP (prion protein): involved in, IBA

Genes annotated directly: involved in, IEA (5):
AQP2, MT1E, SNCA, MT2A, A0A8I3MGP6

Genes annotated directly: involved in, IBA; IEA (5):
MT-III, MT4, A0A8I3NL40, A0A8I3NGB2, LOC119877135

GO term: cellular response to copper ion
Any process that results in a change in state or activity of a cell (in terms of movement, secretion, enzyme production, gene expression, etc.) as a result of a copper ion stimulus.
Identifier: GO:0071280
Synonyms: cellular response to copper
Parent terms: is a response to copper ion; is a cellular response to metal ion
